Organism: Homo sapiens
Source: Enrichr library Transcription Factor PPIs
Set type: proteins that physically interact with the named protein or belong to its complex

Genes (50):
APPL2, BCAR1, CAND1, CD274, CISH, CREBBP, CXCR4, CYTH1, ELAVL1, EP300, FNTA, GAA, HDAC1, HDAC7, HSP90AA1, HSP90AB1, HSPB1, IFNAR1, IFNAR2, IRF9, IWS1, JAK1, JAK2, JAK3, KPNA1,
LCK, LGALS3BP, MED14, NDEL1, PDCD6IP, PIAS1, PIAS2, PIAS3, PIAS4, PURB, RCAN1, RCN2, SEPTIN8, SMARCA4, SMARCC1, SMARCC2, SMARCE1, SSNA1, STAT1, STAT3, STAT6, TCEA1, TYK2, UBC, ZFP36

Gene list: STAT2
